Set: MITOCHONDRIAL FUNCTION AND METABOLISM REGULATION
Species: Homo sapiens
Database: Enrichr library CM4AI U2OS Protein Localization Assemblies
Set type: subunits of a protein complex or assembly
Resource: https://cm4ai.org/

Genes (12):
SIRT5, INTS14, AFF1, DDAH2, PLEKHO1, PLEKHJ1, FOXRED1, CIBAR1, UBE2H, ACOT8, IVD, ZNHIT3
